Organism: Homo sapiens
Source: TFLink, small- and large-scale evidence

Targets (506):
TMEM258, GTPBP2, CEP95, PYROXD1, NAPEPLD, KNL1, RNF13, TTI1, SNX8, TMEM268, HMGCR, JMY, TTC7A, EFNA1, AARS1, DEDD, SHMT2, WDR5B, METTL8, FEM1A, NFKBIL1, ZBTB7C, MKLN1, PSIP1, KIAA0319L,
ABHD11, SCARB2, PIERCE2, UBR2, FTH1, IFT70B, TRIP13, MCCC2, SEC61B, FEN1, PSME3, PPFIBP2, CWC27, ARID4A, MSH5, OSBP, INAVA, ZNF292, TSLIG1, DCAF17, RPL27A, TDO2, CUL5, CMSS1, RPS27A,
ATPSCKMT, SNAP23, CAPZA1, SRD5A1, GSPT1, SP1, CMBL, GOLGA3, REV3L, RPL22, DELE1, RNF6, PSMA5, NOP16, ALDH1A2, DNAJC7, GMPR2, CCPG1, RBM22, CENPP, KIF2C, ZDHHC6, CBR4, CAND1, PLA2G6,
TSLIG3B, PPP1R1B, LARS1, BRCA1, RBM3, HDAC1, SRRM2, EIF6, H4C1, RPL32, ATG101, GPAM, IDH3A, LTBR, RRAS, MRPS33, PRLR, FMC1, UEVLD, H3C1, G3BP1, PHLDA2, G3BP2, TRIM23, STYXL1,
CSNK2A1, KBTBD2, TRIB3, RNH1, SLMAP, RHBDF1, PPP1R15A, ELOB, ZNF574, PIGB, FTSJ3, DDX3X, ATP6V1G2-DDX39B, H3-3A, SREK1IP1, CALM2, FBXL19, SPAG9, ADCY9, CAPG, ATP6AP1L, SLC25A6, RHOQ, SAMD13, YARS2,
CPEB4, CCDC28A, THAP6, ATP6V1A, GTF2IRD1, SEPHS2, NOP56, TMEM267, PRELID3B, TRMO, BNIP2, NEDD8, CAMKMT, UBE3A, CNTD1, RPL6, RBM47, SEC24A, CALML4, SH2D6, ATP6V1G1, THRAP3, ZNHIT1, SLC7A11, S100A2,
NSL1, RAB27A, GART, VASP, ZNF770, GNPDA1, TMCO4, ID1, H2AC6, DAZAP2, ESRP2, PRKCI, SMIM14, PSMB5, CS, RPL19, AFG1L, ALG2, SFXN4, RIOK2, RXFP4, RHBDD1, BAP18, SLC35A4, MTIF2,
PSMD7, ZNF343, LRRC41, USP16, COQ7, GPRC5A, YIPF3, CCDC9B, ZNF786, EXD2, EHD1, NAGLU, SRP54, BUD31, ZNF143, UQCRH, WSB2, ANAPC7, TBX6, SKP1, ARPC5L, RPL7L1, STK40, RETREG2, USP54,
IBTK, ZMYM6, MTTP, NSUN2, VPS50, CDK4, SETD1A, ZNF436, KPNB1, SPATA24, CFAP92, CXCL2, ENO1, TAF1D, TMEM54, SON, H2BC4, PRCC, RPS23, RPL30, HAX1, PIGBOS1, ARMH4, RAD50, MPG,
RIC8B, USP3, ASF1B, NBR1, PMEL, CSRP1, BANP, TYW5, SRSF10, CKS1B, PTCD2, LAMB3, RPS12, PAN2, WDR25, SF3B3, GSAP, GHITM, FAM219B, MRPS15, COPS5, FPGS, GOLPH3, STAM, DDX5,
ZNF48, RALA, KHDC4, CITED2, EIF3B, ZDHHC5, STX10, BECN1, CNPPD1, DNAAF5, ULK3, MTPAP, NEMF, PDAP1, UQCRQ, CBR1, CCDC124, CISD3, WARS1, TPM1, EARS2, CCDC28A-AS1, ZNF692, PPP2R3C, GET3,
DNAJA3, SHC1, ZSCAN5A, HMGB1, STX4, RPS8, CTDP1, NUDT5, TNPO3, PRORP, KAZALD1, UPF2, OPLAH, TBC1D1, SERF2, IL23A, CLDN7, CDC42EP4, ZNF398, ATG4C, HYAL3, PEAK1, OXA1L, RBBP5, MRPL27,
TFPT, PPP5D1P, ARRDC3, VSNL1, BRD9, CNOT2, CFAP107, ZMYND8, MGAT1, GPANK1, DSN1, KPTN, NCDN, COASY, CSNK2B, MAPKAPK5, APBB3, MPDU1, RPS14, VTI1A, SPINK6, GPA33, LRPPRC, FADS2, PPP1R13L,
ZBTB35, HOXA3, TNFAIP8, TM9SF1, DAGLB, SNRPA, TATDN3, LDLR, SF3B6, ST7L, CSPP1, SAE1, SUPT4H1, FARSB, CEP120, ACY3, AKAP9, METTL4, CALM1, RHOC, ACAD9, HNF4A, UQCRC2, DHFR, SECISBP2,
FAF2, SFSWAP, CLIC1, HIRIP3, NOL8, NXPE2, ALDH2, MEGF11, HKDC1, EMC4, NAA80, PTMA, KRT8, RPN1, RPL41, AFG2B, EDC3, SH3RF2, SEPTIN9, OXSR1, TRIM31, NEMP2, TFAP2A, NDC1, RTF1,
S100P, NDUFB8, TYW2, SH2D3A, UNC13D, HOXA11, ZAR1L, HMG20A, ING3, GPR19, ABCB9, CDC123, HINT1, COX7A2L, CHD1, NOD1, ARHGEF2, NEK9, RFX3, CBX3, TIMM13, SEC24C, NDUFA5, HOXB9, CLASP1,
PRPF31, IL5, TXNDC15, PCBP1, HERPUD1, RPS18, DDX39B, PLOD3, PREPL, TMED10, MVB12A, AKAP19, ATP6V1E2, HDGF, FAM174C, POLR1G, AP2B1, BCL3, SRRT, CALM3, HEXA, SIK3, STAT6, EME1, PAAF1,
ZNF133, SHLD3, AP1AR, GTF2A1, SCAF1, CDC42SE1, UBFD1, MRPL46, SCARB1, SMIM15, INO80E, USF1, CLHC1, H2AC11, MRPS11, ATP6V1G2, MRRF, KLF6, MRPL54, NDC80, RETREG1, GTF2I, CNOT1, MAML3, XPOT,
NEDD8-MDP1, PDP2, UNK, PDIK1L, PSMC5, TFF2, TRAPPC13, CDHR2, TM9SF4, PTGES3, P2RX4, RBBP4, FAM13A, COXFA4, MED24, ALKBH1, TRMT10A, LBX2, WDR74, CLDN12, OGFOD2, WARS2, ACTMAP, SP100, SLC3A2,
CDKN1B, PRDM10, MYL11, MAP1LC3B, PAIP2, BRCA2, STK35, AHSA1, SLC38A1, PPP1R14B, RAB30, ALG8, NAA50, VIPAS39, PDCD4, CRYBG2, MAIP1, EHF, BST2, C19orf33, COG4, RBM39, FER, SLC16A5, HNRNPA2B1,
AP5Z1, CCNB1, ATXN2L, PSAT1, THADA, RACK1

Transcription factor: DLX6 (distal-less homeobox 6)
